Glucocorticoid & Mineralcorticoid Metabolism(Mus musculus)
Mus musculus (genes given as human orthologs), Harmonizome dataset WikiPathways Pathways

Link: http://www.wikipathways.org/instance/WP495_r71740
Set type: pathway

Genes (8):
- HSD11B2 (hydroxysteroid 11-beta dehydrogenase 2)
- CYP11B1 (cytochrome P450 family 11 subfamily B member 1)
- CYP17A1 (cytochrome P450 family 17 subfamily A member 1)
- HSD3B2 (hydroxy-delta-5-steroid dehydrogenase, 3 beta- and steroid delta-isomerase 2)
- CYP11A1 (cytochrome P450 family 11 subfamily A member 1)
- HSD11B1 (hydroxysteroid 11-beta dehydrogenase 1)
- HSD3B1 (hydroxy-delta-5-steroid dehydrogenase, 3 beta- and steroid delta-isomerase 1)
- CYP21A2 (cytochrome P450 family 21 subfamily A member 2)
